RRM1 (Homo sapiens): relations recorded in MSigDB transcription factor motif sets

RRM1 has its expression controlled by CEBPA; CREB1; HMGA1; HNF1A; HNF4A; LEF1; PAX6; RFX1; SMAD1; SP1; SRF; YY1; ZEB1; ZIC1.